CP1
Caenorhabditis elegans, WormBase anatomy annotations

Male specific cell in ventral cord, not reconstructed

Identifier: WBbt:0004901
Parent terms: is a CP neuron; is a serotonergic neuron

Genes expressed here (1):
- tph-1 (Biopterin-dependent aromatic amino acid hydroxylase family profile domain-containing protein): WBPaper00060815
